Organism: Drosophila melanogaster
Source: Gene Ontology annotations
Aspect: biological process
Evidence codes: IMP mutant phenotype

Genes annotated directly (3):
- Dlip3 (Dorsal interacting protein 3): involved in, IMP PMID:18761008
- N (Notch): involved in, IMP PMID:16039641
- Kr-h1 (Kruppel homolog 1): involved in, IMP PMID:22547825

GO term: negative regulation of compound eye photoreceptor development
Any process that stops, prevents, or reduces the frequency, rate or extent of compound eye photoreceptor development.
Identifier: GO:0045316
Parent terms: is a negative regulation of eye photoreceptor cell development; is a regulation of compound eye photoreceptor development
Regulates: negatively regulates compound eye photoreceptor development
